Organism: Homo sapiens
Source: KEA3, ARCHS4.coexp library
Content: genes co-expressed with the kinase across public RNA-seq samples

Co-expressed genes (300):
SPANXN5 SMCP SPATA31A5 OR11K1P GOLGA8F GLIPR1 DUSP28 CENATAC GOLGA6B SHISA9 CLN3 DNAJC4 SZT2 RARA NEFHP1 RILPL2 CCDC88C GOLGA6L6 TBC1D10C TTLL8 LRRC37A9P CCDC196 LPIN1 PHF12 NSUN4
TMEM192 ZKSCAN3 RPL12P3 GARIN4 ZCCHC13 SPATA31D5P SUN5 LRRC37A6P FGD3 SPATA32 CCDC185 TANGO2 LRCH4 CCDC88B TXNDC2 PIGB ARHGAP45 GOLGA6L5P GOLGA6A GARIN6 MAP4K2 FNDC8 SPATA31C2 GIGYF2 ZDHHC19
WHAMM ARHGEF1 RNF166 GOLGA6D ACTL7B SGSH TRBV23OR9-2 ZBTB8B NIBAN3 RGS22 CA5A ZNF506 GOLGA8R GOLGA6L17P SPATA31E1 ACOT11 STARD9 LMNTD2 NPIPB6 RAB6C-AS1 ACTRT1 TBC1D3F GARIN2 HNRNPA1P54 FAM187B
SLC25A37 PARP15 SPDYE2 VRK3 CHST12 PRSS37 PCSK7 METTL21A TSSK6 HLA-V AKAP4 EPB42 PLEKHM1P1 CCDC125 CCDC122 TBC1D3G OSBP2 SPATA31A3 GOLGA8T ANKRD13D CHD2 FCN1 SPATA3 WDPCP TSLIG3C
ZNF445 CFAP54 TBC1D3 FBRS PHF1 VPS13B TBC1D3P1 TBC1D26 OR56A1 PRM3 ACSBG2 H2AP MS4A14 ODF1 PABPC1P1 TBC1D3B DPY19L2P2 EVX2 STPG3 SULT1B1 ACAP1 ASB3 LIMD2 LENG8 SCAND2P
GARIN5B TOGARAM2 TBC1D3P2 WTIP ARHGAP4 CIMAP1D CTAGE1 FSCB KIR3DX1 ADAMTSL3 HOMER2P1 DPEP2 GOLGA6L7 TPPP2 SYTL1 IL12RB1 GPSM3 TMEM191A RNF149 HELB SPATA31D3 C2CD3 AKNA NT5DC4 SLFNL1
CATSPERG DUSP21 C5AR2 MROH7 PVRIG AP4S1 PHOSPHO1 ENGASE SOX30 SPPL2C SCLY KIAA1328 H1-9P SPATA31A1 TRBV23-1 AXDND1 LELP1 CYTH1 MYLK3 POLR1HASP ZNF646 FAM153A SLC12A9 STK10 RBM38
ANKLE2 MYH7B ADAM6 VN1R32P FAM228B SPZ1 TSSK2 PCSK4 BPIFA3 MPV17L TMEM63C CYB5R5 PSTPIP1 CCDC57 ZBP1 TMC8 SP100 MAMSTR POU2AF1 TRIM41 WASH5P RNF151 DNAJB8 GTF2IP20 HEMK1
SMKR1 TBC1D28 POLR2J2 FAM186A HEMGN TRIM10 CFAP144P1 GTF2IP12 FMNL1 RPAP2 NADSYN1 RASEF SPATA31F2P GOLGA6L3P TMCO5B ATP9B TCP11 EFCAB12 TMEM191C HOMER2P2 TNP1 CST8 TRIM42 KIF2B SDHAP2
TMEM212 LRTM3 CDK11A USP6 H1-7 CABS1 CFLAR KRT33A GARIN3 TBC1D3I CYSLTR1 SPATA31F1 PRNT GOLGA2P6 PLCB2 IRF1 OR7E156P CALR3 GARIN1B EZH1 NUP210P1 GOLGA6L22 GOLGA6C PSD4 CCDC9
ISG20L2 ZZZ3 ABCA7 UBQLNL CLN5 SRRM5 GOLGA8G PRR30 BRD2 LRRC52 TSSK3 CYB5R4 ARHGAP9 UBQLN3 LMBR1L LRRC37A4P SLC35E3 ZNF276 TSKS CYTH4 SPATA31D1 KISS1R TMEM31 SPATA31C1 CORO7
DRICH1 ST3GAL2 PPP1R2C INPP5D SYNE3 SPEM1 POLR2J3 PRM1 SPANXN1 CCDC188 MROH5 GOLGA6L2 OR2H1 GNPTAB GOLGA6L10 PARVG HLA-F TTLL3 NPIPB4 LRRC37A3 ATXN3 BDH2 SPDYE16 RPS6KA5 GTSF1L

Kinase: CLK3 (CDC like kinase 3)
